# diphosphate

Organism: Homo sapiens
Source: DSigDB
Evidence: text mining of abstracts

Genes named with it (26):
- ACOX2 (acyl-CoA oxidase 2): PMID 20036250, 20036250, 21640122, 21212073, 21212073, 21809206
- APRT (adenine phosphoribosyltransferase): PMID 24294958, 24850385, 23223233, 21807070, 23416111
- ATP8A2 (ATPase phospholipid transporting 8A2): PMID 21187077, 21212073, 21809206, 24846646, 21328873, 20717124
- BCL2 (BCL2 apoptosis regulator): PMID 21799446, 20478545, 22012678, 22524206, 21235725
- BRCA1 (BRCA1 DNA repair associated): PMID 22010575, 24970153, 23564760, 22452356, 21600381, 22562176
- C12orf57 (chromosome 12 open reading frame 57): PMID 24640943, 20095558, 22397618, 23440195, 24254315
- CASP3 (caspase 3): PMID 21799446, 24790458, 20980744, 19924145, 21904775, 22012678
- CMPK1 (cytidine/uridine monophosphate kinase 1): PMID 21567966, 20801890, 19765547, 19765547, 19765547
- CYGB (cytoglobin): PMID 23812755, 22834731, 22526308, 22205719, 24353446
- CYP2C8 (cytochrome P450 family 2 subfamily C member 8): PMID 20510210, 20510210, 22727972, 22205719, 24353446
- ENTPD1 (ectonucleoside triphosphate diphosphohydrolase 1): PMID 21346172, 22540145, 22540145, 21063242, 20146261, 21807070
- F9 (coagulation factor IX): PMID 22906905, 21392598, 21376057, 22160877, 23611368, 22528328
- FES (FES proto-oncogene, tyrosine kinase): PMID 24151908, 21983072, 22588726, 22455514, 22849378, 20450493
- GYPE (glycophorin E (MNS blood group)): PMID 22313428, 20585832, 20585832, 20545375, 24789335
- INS (insulin): PMID 21099331, 24520210, 22944697, 22481269, 20651844, 21195928
- MMEL1 (membrane metalloendopeptidase like 1): PMID 23516671, 21545688, 22720759, 19995356, 22809843, 22809843
- MTG1 (mitochondrial ribosome associated GTPase 1): PMID 21935470, 22853907, 23692342, 22931285, 23417602, 20511225
- P2RY2 (purinergic receptor P2Y2): PMID 23321785, 22079667, 22384279, 23046422, 21203502, 23917247
- PARP2 (poly(ADP-ribose) polymerase 2): PMID 22106552, 20802516, 20802516, 20132957, 23073772, 23073772
- POLD3 (DNA polymerase delta 3, accessory subunit): PMID 22526308, 22526308, 20801890, 20801890, 21600932
- PRDX2 (peroxiredoxin 2): PMID 22164854, 22100620, 21448418, 24410994, 22350744
- REG3A (regenerating family member 3 alpha): PMID 21595838, 19372055, 19372055, 22540145, 23300031, 23300031
- TAS2R62P (taste 2 receptor member 62, pseudogene): PMID 22010575, 24970153, 22452356, 21600381, 22562176
- TFRC (transferrin receptor): PMID 22720759, 19965976, 22906905, 21392598, 21392598, 22160877
- VASP (vasodilator stimulated phosphoprotein): PMID 22425260, 21777742, 20832963, 20394870, 24291273, 23611368
- WDTC1 (WD and tetratricopeptide repeats 1): PMID 20643861, 21113439, 20027033, 23433500, 22106552, 21640122
